Organism: Mus musculus
Source: MSigDB 2026.2.Mm, Mammalian Phenotype Ontology

Members (12):
- Ighg2c (immunoglobulin heavy constant gamma 2C)
- Ptprc (protein tyrosine phosphatase receptor type C)
- Icos (inducible T cell co-stimulator)
- Cd22 (CD22 antigen)
- Cr2 (complement receptor 2)
- Fcamr (Fc receptor, IgA, IgM, high affinity)
- Jak3 (Janus kinase 3)
- Ikbkb (inhibitor of kappaB kinase beta)
- Ptgs2 (prostaglandin-endoperoxide synthase 2)
- Ighg1 (immunoglobulin heavy constant gamma 1 (G1m marker))
- Rel (Rel proto-oncogene, NFKB subunit)
- Tlr4 (toll-like receptor 4)

Gene set: MP_ABNORMAL_MEMORY_B_CELL_MORPHOLOGY
any structural anomaly of a distinctly differentiated long-lived B cell that is readily activated upon reencounter of its antigenic determinant; memory B cells differentiate from antigen-activated B cells which have been selected for expression of higher affinity immunoglobulin
Exact source: MP:0002440
